# Vitamin B12 levels

Organism: Homo sapiens
Source: Harmonizome dataset GWAS Catalog SNP-Phenotype Associations
Set type: phenotype
Association: gene-phenotype associations by manual GWAS curation
Measurement: genetic association by data aggregation from genome-wide association and other genetic association studies

is a quantification of Vitamin B12, vitamin B12 or vitamin B-12, is a water-solublevitamin with a key role in the normal functioning of the brain and nervous system, and for the formation of blood. It is one of the eight B vitamins. It is normally involved in themetabolism of every cell of the human body, especially affecting DNA synthesis and regulation, but also fatty acid synthesis and energy production. It is the largest and most structurally complicated vitamin and can be produced industrially only through bacterial fermentation-synthesis. (Experimental Factor Ontology, EFO_0004620)

Genes (3):
FUT2, MS4A3, FUT6

Link: https://www.ebi.ac.uk/gwas/search?query=Vitamin B12 levels
